GO term: tRNA (cytidine(34)-2'-O-ribose)-methyltransferase activity
Species: Danio rerio
Database: Gene Ontology annotations
Description: Catalysis of the reaction: cytidine(34) in tRNA + S-adenosyl-L-methionine = 2'-O-methylcytidine(34) in tRNA + H+ + S-adenosyl-L-homocysteine.
Identifier: GO:0141098
Synonyms: tRNA (cytidine 34-2'-O)-methyltransferase activity; tRNA (cytidine(34)-2'-O)-methyltransferase activity
Parent terms: is a tRNA (cytidine) methyltransferase activity
Aspect: molecular function
Evidence codes: IBA biological aspect of ancestor

Genes annotated directly (1):
- ftsj1 (FtsJ RNA 2'-O-methyltransferase 1): enables, IBA
